Factor: SSU72 (SSU72 homolog, RNA polymerase II CTD phosphatase) (part 1 of 3)
Species: Homo sapiens
Database: GTRD 20.06
Method: at least one ChIP-seq meta-cluster of the factor in the promoter, -1000 to +100 bp from the transcription start site

Bound genes (8659):
FKBP5, MAP3K3, ZNF90, MARS1, ZNF587B, RB1-DT, PFN2, APOE, COX7A2, ENTPD5, DGCR5-1, ZNF891, CCDC66, TFDP1, TARS2, ACOX3, SETBP1, ENSG00000184414, ZNF426, PIP5KL1, HTRA2, BASP1, ZNF532, ENSG00000200084, DENR,
ANKRD28, ZNF232, HAUS8, SNX25, POU2F1, NXPE3, UHRF1, NRXN1-DT, GALNT17, ENSG00000274605, ENSG00000232455, RABGAP1L, NECTIN3, ATP5ME, CC2D1B, UGGT2, COMMD9, KCNK6, COQ9, ZBTB38, SLFN12, AC110769.2, ENSG00000203706, LIPT1, DMAC2L,
HCG25, TIMM29, LINC02418, MCF2L2, SLC25A48, ENSG00000204060, VTA1, PARD3B, AP006287.2, AP000866.6, INTS2, POLD4, ZNF317, HNRNPA1, SIK3, ENSG00000280233, WWP2, FBXO27, MOSPD3, USP43, ABCA11P, RNU5E-6P, MTREX, MRPL57, DUS1L,
ZBTB44, MAP2, UFSP1, C16orf46, NRARP, SCRN2, NKAP, INO80B-WBP1, NAA50, ENSG00000223791, EEF1A1, ITPR1, AGRN, RBL1, FGFR1, LINC01902, AC092944.1, LOC284788, GPX3, REEP6, RNF168, MDFI, ZNF732, PPP1R14A, PRDM1,
ZFC3H1, METTL13, LOC283299, JOSD2, ENSG00000250264, TRIM38, ZNF385C, PIGX, SLC44A3, LOC100506474, LINC01224, ENSG00000213228, CASC23, ADAP1, LACC1, AL117378.1, RAB11FIP5, SRPK2, LNPK, TACO1, WDR74, FXN, SMG1P3, ENSG00000258325, SKIC2,
PLEKHG5, TTC9C, RNU6-899P, PPP1R35-AS1, ARHGEF2-AS2, NOB1, GAB1, LOC388282, CPVL, TMEM266, FEM1B, HEATR1, FMNL2, LOC124902769, TTC21B, WDR5B, ENTPD8, GALT, RNU2-37P, WDR41, CCDC169-SOHLH2, AC068724.1, ISLR, ENSG00000100101, LRR1,
BBOF1, SEPTIN5, SDE2, ENSG00000261485, MXD4, C2orf76, DHCR24, DRC9, AC022447.7, CD109, VPS26A, CRKL, HENMT1, CWF19L2, ABCA15P, CDS2, CDS1, AXL, UBQLN1, NFYA, ENSG00000201583, TRIM25, PRORP, SATB2-AS1, TRMT112,
SAMD3, PRAF2, DENND3, LINC01852, ENSG00000276678, RASGRF1, AC007218.1, PLAGL1, FGFR3P4, G2E3, ENSG00000244422, AHCYL2, ATXN10, ENSG00000270435, CDH22, STIP1, RPS14, CEACAM7, PAN2, SPC24, SERBP1, TSPAN4, PELI1, LIAS, ENSG00000259467,
CCDC97, SMPD1, ARID3A, CFAP100-DT, RFK, FDPS, TMEM43, H3-3B, ODC1, GBA1LP, NCAPG2, ZNF3, SLC6A15, VPS37A, LINC02464, RAB40B, KHDC1, R3HCC1, HNRNPF, SLC20A2, FAM177B, ANKS1A, LINC00853, ZNF507, ENSG00000205056,
SLC25A35, TSC22D1, ENSG00000228288, GRM8, UBTF, BMS1P4, CTNNA1-AS1, RNU6-1276P, CHCHD4, Z83851.1, IMMP1L, CUTC, TMCC2, HPS6, INTS12, CEMIP, FARSA, BICD1, FAT3, SPECC1L-ADORA2A, WFIKKN1, CERS2, ENSG00000213888, RANBP1, PTPRG,
AC108037.1, VPS33A, MIR135B, MYO15B, IFNK, B4GAT1-DT, ENSG00000279879, GLT8D1, GAS2L1, BCL7C, KCTD10, ENSG00000224680, LINC00908, ZNF581, ENSG00000271200, PDE4D, DRD4, AC093424.1, HTR3A, LINC03017, GNGT2, PRDX2, ENSG00000279901, SF3A3, ENSG00000237517,
RTL8C, C1QL1, ENSG00000253477, POLR3A, PAGR1, CABP1-DT, COPS2, C10orf95-AS1, PPP1R1B, NPW, ENSG00000224277, TLR4, MRPL48, ITGAE, NKAPD1, ZNF24, CNOT4, NFKB2, DMAC2, STRA6, DMTF1-AS1, UCP2, MSH5, SPEF1, TEX53,
ENSG00000283189, LINC02288, RGL1, ENSG00000245552, MAP2K7, LINC01770, ACBD3, ENSG00000279212, ENSG00000251461, AC007223.1, PPP1R21, RPS29, SEC24A, ENSG00000228274, DNAAF19, LIN54, TRPM4, EPB41L4A, TSC22D4, PLAGL2, ENSG00000255507, MLH1, TUBB8P1, MAFA, DRC4,
ANGEL1, ASH2L, CUX1, ENSG00000233547, ENSG00000257921, P2RX5-TAX1BP3, NTN4, ENSG00000223398, TRAPPC8, ENSG00000225813, KANK2, MRPL1, LINC00933, CILK1, LGR6, ZNF570, C1GALT1C1, ZBTB24, KIAA1217, PTGES3, RNU1-2, XPO5, RBKS, SYNE4, PIM1,
CARS2, LOC124903031, CDC45, CLASRP, ZNF493, HCG27, MAP4K5, WDR12, TBKBP1, REV3L, BAZ2B-AS1, TCF7L1, FAM120B, PIGW, AL645608.1, ZNF776, PEAK1, AC005972.3, RNU6-1231P, AC012507.3, PAH, VWA1, PAFAH2, AL138899.1, MMP14,
RNF44, RPL7L1, CBR4, SCAPER, BMP4, APELA, TRIM46, MRPL35, GTF3C3, DOLK, PLBD1, SLC12A8, MAP7-AS1, TRIM35, ABHD1, ZDHHC22, CCDC77, APC, SLC35B2, ENSG00000166848, KIFAP3, CA13, MTCO2P20, ENOPH1, RPL17,
AL049597.2, MTMR9, TXNDC15, LINC02282, SHOC2, CCNA2, NRSN2, PUM2, MIR4300HG, ENSG00000267532, SAMD4A, PPP4C, PIK3CD, EPHA8, ZNF471, DHX8, ZMYM4, CADPS2, YEATS2, ATP6V1C1, AC104985.2, LINC01998, BDNF-AS, ENSG00000278630, ENSG00000236519,
NPLOC4, CIITA, NSUN4, BMP2K-DT, ZNF714, SMG8, EIF4E, TPP2, RASAL2-AS1, KRT18, CDC14A, ENSG00000272645, CYB5A, ZNF573, ARPC4, AAMP, RAB5B, MARVELD1, AL137802.2, ORC2, IFT81, YJU2, CNIH2, PRSS16, PPP2R3C,
C5orf15, ENSG00000267986, PPP2R1A, PIBF1, IKZF4, AP002807.1, TOR1B, ROPN1L, AP5M1, LINC02901, TLE1-DT, ZNF211, TEX2, CAST, ENSG00000260000, ENSG00000261514, PPP1CC, G3BP2, AC078846.1, SNX11, PCAT7, UGCG, CNKSR3, KIF20B, PMS2P4,
SLC38A6, RNVU1-15, CRYBG3, PRMT2IP, COXFA4L3, TMEM116, GABPB1, HRH2, PLK1, EML6, C11orf16, AC005225.2, ANKRD31, ZNF641, FDFT1, CD6, GZF1, BARX1, FZD4-DT, VGLL4, PRDX4, LINC00310, PSORS1C2, AL035427.1, SAP18,
PDIK1L, WDR17, LMNB1, H2AC20, ENSG00000232983, ENSG00000257622, TMED2, SYT4, CPSF1, RSPO2, FOSL2, MRFAP1, FAM110C, IDO1, STRAP, MIR3154, ZSWIM4, KIF26B-AS1, RN7SL473P, LRRC8A, INKA2, MED13, PSMA8, LRIG3, TPGS1,
CTDNEP1, MARVELD2, ENSG00000240875, RAC1, PPT2, KLHDC9, ENSG00000259372, AOPEP, TM4SF19-AS1, KLHL20, AL031056.1, KCNS2, KIAA1586, PDXDC2P-NPIPB14P, AC105105.3, ENSG00000255872, ZNF165, FOXP1, ASIC2, SRSF1, TSPOAP1, TMEM212, ENSG00000250222, CYB5B, GNAO1-DT,
OTUB1, COL9A2, PLSCR1, MIR302A, PIKFYVE, VPS13D, MIAT, ANK2, CNOT2, GEMIN5, LMO3, ENSG00000260735, RBBP5, NCAPH2, ENSG00000251298, ENSG00000267146, LRP6, GADD45G, CDT1, MYG1, ERGIC1, TRIM59, DOCK7-DT, TDRD3, DPP10,
ESRG, CFAP61, FLVCR1-DT, GNB5, AC111170.1, FBXL6, NCDN, ABHD16B, MFAP1, LOC100422399, RBM24, RAB11B, PMEL, RPLP0, AL024474.2, IGHMBP2, METTL3, MRTFA, SORBS2-AS1, WNT3, CAPRIN1, GDPD1, LNC-LBCS, MIR3928, CYB5R4,
TIGD6, FRG1, GPM6B, ADRA1D, ATXN2L, TXNL4A, RNASEH2B, KRABD4, CIRBP, ACAD8, PDGFRA, PPM1B, ENSG00000276185, HPS1, ENSG00000260018, PDLIM1, TTC36-AS1, ATP2B4, ANAPC5, GRB2, SPPL2B, COG4, VRTN, LRRC56, PRDX1,
NOSIP, AC017104.3, LINC02709, SSH1, AL353612.1, NCKAP1, FZD4, AC103808.5, LOC124902280, SLC16A6, RPS19, MRM2, RNVU1-19, AKIRIN2, USP6NL, ENSG00000229119, UBE2N, ENSG00000266282, INSYN2B, GPD2, AL009181.1, SRSF3, GARIN5A, ZNF16, TMBIM6,
MAP2K4, AP3M2, LARGE2, WNT11, HEMK1, RPL13A, TRMT6, PDCD6IPP2, CCT8, AC011374.1, ENSG00000260450, TASOR2, PDE6D, CNGA4, LINC00471, SCGB3A2, MOCOS, ANKRD17, PIMREG, RWDD1, HOMER2, GNL3L, CNOT10, ENSG00000258982, TEX9,
ADPGK, RHBDD1, ZC3HC1, SPTBN1, B3GAT1-DT, PRR16, LINC01778, TNFRSF10D, RPL5, AC102941.1, ENTREP3, LOC105374235, ENSG00000261886, ASTN1, HASPIN, AC010336.1, OLFM1, SSH2, TRIM52, AC091271.1, PALD1, YPEL5, P2RX5, ST7L, OSBPL10,
SPATA1, TMEM184A, SHBG, ENSG00000272162, DMRT2, ZNF501, SWAP70, TAS1R1, CCDC61, CEP15, ENSG00000279883, NTF3, ENSG00000270982, TRMT5, EPHB3, TMPRSS11F, CHMP1B2P, MLF2, CD58, EMC6, ACSS2, STAT1, SUSD3, RGS14, TECR,
PTGDS, GS1-24F4.2, CDK5RAP1, YJU2B, ZNF280C, TEX48, ADPGK-AS1, NREP, KLC1, LOC105373888, GRWD1, SAT2, MTR, GLIPR1L1, AL139288.1, TMEM26, TPRKB, OLIG1, ZNF407-AS1, CEND1, SARS2, SRPRA, SLC38A11, POLA2, DHX9,
AC093916.1, DRG2, NOTCH2P1, MVD, PIGT, SELENON, CACNB4, MND1, EPHB1, LOC124904542, LINC01273, LOC403312, ZNF354B, AC012508.2, GPR160, MIR449C, DKK2, OSTF1, AL161729.1, MAK16, XBP1, SCUBE1-AS1, RARS2, CRB1, FIBP,
AC113391.2, SH3RF1, TRA2A, NPR2, AC055717.2, ENSG00000249152, RSPH14, CACNA1G-AS1, TTC12, SH3BGRL3, CP, NMNAT3, SNTG1, MSL1, RNU7-1, SLC2A3, CHCT1, ENSG00000262587, ARHGAP18, ITGA2B, NVL, TIMM9, ENSG00000273623, TICAM2, PCK2,
EEF1D, ANKHD1, ABTB3, TLK1, MIR635, RRBP1, MNAT1, RNU6-777P, ENSG00000116957, CTIF, EIF2AK3-AS1, AC134043.2, DNHD1, DNAH2, LRRC41, CFAP300, H1-9P, TAF13, ENSG00000277563, APOBEC3G, BCRP2, ENSG00000178734, SNORA13, CC2D1A, PCDHGB6,
ZNF700, CEACAM21, TJAP1, SYNPO2, GPALPP1, AC233992.3, ENSG00000259564, GOLGA8A, ENSG00000272822, CDK3, MAML2, FITM2, ZNF571, PPFIA1, PKMYT1, IFT56, MRPS16, TGFBI, SHPRH, STN1, RASL10A, RBAK, USP47, MLEC, GRM4,
MTFR2, ENSG00000273784, SRP9, MYRIP, TIMP3, ZNF48, RYR3, TRAF3IP2, GDF5, IGFL4, TBCB, ZNF593, AC137590.2, PRKCI, AC133550.3, IP6K2, AC022140.1, PJVK, DLG2, ANKRD50, TMPO-AS1, SLC5A3, COQ6, CDK13, ATP2C2,
KIAA0232, LITAF, FIS1, ENSG00000279881, BARX1-DT, ENSG00000235926, TENT4A, HES6, RERE, AL583859.1, ADK, ARHGEF11, UBA2, ENSG00000231378, AL356652.1, GRAMD2B, RAB13, UVRAG, MED27, MED18, RUNX2, TTL, CDC16, ABI3, SLC48A1,
BTF3L4, AL132712.1, KCTD8, ZNF529-AS1, TMEM115, RTBDN-AS1, MAD2L2, GPSM3, ENSG00000224758, TRBV13, H4C8, PARP11, ENSG00000224897, ENSG00000253784, SMYD1, CIB4, SLC30A1, IPO9-AS1, CYBRD1, VRK3, ENSG00000269749, SULT6B1, ZDHHC3, SDHAF3, LSM10,
NOX5, UST, TAGLN, ENSG00000196295, CAV2-DT, ENSG00000186448, DAP3, AL031848.2, CPLANE1, MOB1A, CRTC1, SLC6A6, ROBO2, MYH10, PPIA, CHEK2, NT5C3B, FBXO36, AL592431.1, RPL10, EIF4A2, GPR139, ZNF442, SGO2, RNU7-88P,
LINC01707, ATRNL1, METTL25, SLC60A2, TAP1, FLRT3, GPAT3, GFAP, USHBP1, AC092535.4, AC000035.1, NFE2, ENSG00000223935, AC243585.2, ARFGEF2, ENSG00000236514, DMTF1, NEK2, CFAP52, ARPC3, ENSG00000215864, DAGLA, DCAF17, GPKOW, PMS2,
PTMA, ENSG00000253966, ATP6V0E2-AS1, NEUID, TNPO2, SRGAP3, MEIS2, DNAJA2-DT, PCSK5, TRA2B, NT5E, ENSG00000241146, PTGES2-DT, VMP1, DRC5, SLC35A3, P3H2-AS1, PELP1-DT, LINC02371, TRAF5, DPCD, NQO1-DT, AC004054.1, ENSG00000226856, SCARNA17,
RXFP2, ENSG00000278013, SELENBP1, SNRPF, NDUFV2, RGS3, SLC37A4, XPO1, AC034102.3, PUF60, OLIG3, WDR49, THAP2, C12orf42, SAMTOR, LINC02029, ENSG00000248511, PLCXD1, LYPLA1, PTGS2, SBF2-AS1, AL139286.2, TK1, TEKT3, RBFOX2,
RHEB, KLHDC3, LOC124902888, ENSG00000261002, AP000936.1, IDH1, ENSG00000237990, COMMD3, POMT2, ENSG00000228293, TCF4, ENSG00000163156, TMEM170A, ENSG00000182621, FBXL17, FCSK, SLA, AC022306.2, AC016700.3, ENSG00000258017, NR2C2AP, EIF2AK3, CYP2AB1P, FBXW5, HEXIM1,
SLF1, RPUSD1, RCCD1, RNF103-CHMP3, IFTAP, MIR142HG, ETFBKMT, MISO1, EPHX2, Y_RNA, PWWP3A, MSRB3, HERPUD2-AS1, PPP1R3C, SIDT2, OAZ3, ASB1, GKAP1, MCM8, RPL34-DT, CDK5RAP3, TMEM165, ZNF529, GSPT2, TRIM24,
SLC22A11, PTPN13, SATB2, CYTH3, RAB42, SEPTIN7P13, CHIC2, AQP4, SETDB1, PDE5A, NFE2L2, FNDC3A, DDX52, ANKRD24, EVI5, CXXC1, LINC02323, INTS6L-AS1, NSG2, MIRLET7I, ENSG00000279140, GARS1, RNY1, RIC3, UQCRFS1-DT,
KIF18B, EYA2, RAB34, GON7, ADNP2, AP000282.1, GRK4, ABHD17B, PTPDC1, SDCBP2-AS1, YWHAZ, ENSG00000206828, AKAP7, RPS7, SNORD54, ENSG00000228262, PLCD1, FAAP100, UBR7, ATP4A, SPECC1, TRIP4, TSPYL4, NOL12, PRIM2,
AC145285.3, EXD1, PDCL, APEX1, TTBK1, HMOX2, LINC02363, BET1, CIMIP6, DYRK1A, LINC01503, ENSG00000249245, AC100832.2, DPEP1, EYA1, KNL1, HMCN1, PRKRA, AZIN1, SHC4, PHC2, TRIM11, REXO2, ZNF487, SAV1,
UACA, LINC01511, ENSG00000243993, ENSG00000176654, ENSG00000239881, PTPRJ, RTKN, COMMD1, AL358472.4, LOC100132659, RBMS3-AS3, B3GALT5, RPL23P8, SLC4A11, CDKL5, LOC101929609, GFER, CYCS, FRAS1, ATM, HACD4, ZNF541, SPIN2A, BBLN, FDX2,
C1orf216, HSPB9, PPP1R3F, AMIGO3, DNAJC17, CABLES1, CHD2, AP1S3, BRMS1, IL17RD, ZNF668, CA12, SIRT7, TLCD3B, AL137856.1, AL391863.2, DERL1, SNU13, ERMN, SNX24, CLDN10-AS1, CHGA, RNF138, SNAP23, PRR13,
ADD3, AC022098.4, MORF4L1, ENSG00000234282, UBL7-DT, ALG10B, AP001269.4, PDXDC2P, EXOSC3, ENSG00000266950, RCAN3, PRR15, LMTK2, LIN52, TRAPPC3, VN1R2, ENSG00000243495, ENSG00000255292, ZNF280D, UBE2Q2P1, LOC101929657, AC002480.2, EIF4ENIF1, METTL25B, SORBS2,
ENSG00000259059, THBS4, TMEM51-AS2, FAM241A, PTCD2, ENSG00000274330, ETV5, ENSG00000235997, ENSG00000247324, LINC01124, MIR145, CRHR1, SLC24A1, SASH1, ZNF189, MRPL45, NEO1, SYNGR4, ENSG00000251508, AC008622.2, LOXL1-AS1, TMT1B, ENSG00000269019, MAP1LC3B, PXN,
ZBED8L, LINC02971, ACTN2, ORC1, LINC01139, BRD10, ENSG00000257847, CUL5, MINDY2, MYO1B, C19orf12, JPX, NUB1, RNU6-601P, RFC4, PTK2B, RHOJ, PSME2P3, MIR5695, TRGV9, ATOSA, LRRC8C, HS3ST3B1, CYB5R5, CCDC192,
LINC01101, AC011352.1, APBA3, SLC6A12, PIM3, LOC124902108, PDE4DIPP6, MAP9, SLC16A1, USP31, ENSG00000258999, FBXO46, ENSG00000228432, KDM4C, ENSG00000255443, PTGES2, SPART, ENSG00000233836, ENSG00000255864, TMEM82, ZNF19, M6PR, NET1, RMDN1, TMEM50B,
RPL7, NPM1, ENSG00000270136, C2orf72, ZNF207, PTH1R, PTPRO, KRT19, PBDC1, SPINK2, STUB1, EEF2, CMTM3, ABCA3, ACP3, LINC01637, CXCL5, AIMP2, SLC51A, OTX2, EXOG, CPNE1, GNPDA2, C2orf42, ENSG00000263934,
HERC5, SFXN5, TTC4, AL139099.4, NPHS1, NOS1AP, GNG2, AC009495.3, CLN6, WASHC5, GMFB, PLS1, CSRNP1, SLC27A1, SLC9A8, LINC01605, CIAO2B, AP000757.2, MMP15, ENSG00000234323, RNVU1-14, TMC7, ENSG00000260103, CRISPLD1, MDK,
RBM15B, FZD2, CHRNB1, ZZZ3, AC087392.5, RAP2A, HARS1, PDCD2L, PPAN, RNF220, IQCH, MED8, PRMT3, CHN2, MEDAG, ASRGL1, MEX3C, CTNNA1, CEP63, FIRRM, AP4E1, SLC26A5, WDR82, CMTM7, RN7SL160P,
MUS81, HSD3B7, ENSG00000215483, TMEM268, CLOCK, AL138966.2, LPCAT4, DHX29, SOX2-OT, LOC124900275, ENSG00000251311, ARF3, ENSG00000250343, DTHD1, RNF157, RAB7A, ENSG00000248161, BANF1, SBF2, APH1A, RUSC1, CYP51A1-AS1, SNAPC3, EPDR1, APOBEC3D,
FBLN7, HDGFL2, VPS51, PTPRG-AS1, WLS, PCSK4, THOC5, ADGRF3, SLC36A1, SWI5, ERCC1, ABHD4, RWDD3, SULT4A1, ENSG00000260714, F3, ADAMTS19, LOC105369728, LRPAP1, ZNF138, GORAB, TNFRSF10B-AS1, ENSG00000239453, RNF123, SMAD6,
FAT1, PCYOX1, TNK2, LONP1, NDUFAF4, THAP12, ARVCF, CDC42EP4, DR1, PPP2R2B, TALDO1, RAD51D, MIR320A, IMPDH2, NOTCH1, LLGL1, SQSTM1, CPSF6, HOTAIRM1, PCLAF, MTND1P15, ZNF426-DT, ENSG00000259285, KIF3C, DNAAF5,
AL691403.2, ENSG00000262302, SLC37A1, MIR4432HG, VPS4A, ARPC5, ENSG00000279539, ENSG00000224700, RPL13AP26, RPL23A, GOSR1, SDF2L1, FBXO22, CCNB1, STAT3, EMC10, KCTD9, COP1, PRICKLE3, AC008735.2, SLC30A6, ENSG00000232756, B4GALNT2, SV2B, HOXA1,
RNF103, ZC3H14, ATG3, ENSG00000283549, PSMB4, CNTROB, TERF2, ZHX3, ENSG00000279248, TTC14, USP21, SFT2D3, SQLE, CACFD1, GNB1, HILPDA-AS1, ENSG00000279865, ENSG00000262304, YBEY, ZCWPW1, OSGEPL1, HCCS-DT, ZNF202, LOC100129434, TOP3B,
ABCB8, MPZL1, MAU2, INO80B, MRPS31P5, MINAR2, AL132857.1, GSN, LOC124906551, ZSCAN2, ENSG00000152926, HHIP, CZIB, ENSG00000234061, ARC, ENSG00000254929, CATSPERG, TCF24, MAN2C1, PIAS4, CZIB-DT, CENPK, FXYD5, STARD13-AS, LEF1-AS1,
IDH1-AS1, RPP40, CLPSL2, YTHDF2, AL645941.1, PRKD3, BTBD10, GNAS, WDR76, NAA40, LOC107985532, RBBP6, PFKP, CCDC127, SEPHS1P6, PLAC9P1, ENSG00000262879, FCGRT, MYLK, TRIOBP, C2orf92, TEX22, ITGB3BP, IFI35, RICTOR,
SNRPB, CSRNP2, C14orf93, PARP4, GOLGA4, ZNF565, COL1A1, RIMOC1, TTC14-DT, SRBD1, TSC1, SNORD118, COL21A1, CRISPLD2, DLST, NME7, RN7SKP134, CELSR3, FBXO41, RABEP2, ZNF33B, C5orf34, AL359182.1, C1R, ZNF546,
ZNF761, FBXL18, FOXN3, NCAM1-AS2, ENSG00000225138, RSBN1, PACS2, DDHD1-DT, ANKHD1-EIF4EBP3, DCLK1, HPAT5, SHCBP1, PSMF1, TIMM17A, RPL13AP20, LIPE, IGF2BP2-AS1, NFATC2IP-AS1, TOP2B, H2BC21, LHX1, EMC3, AP001893.3, PVT1, RPL9P17,
USP15, SPECC1L, ENSG00000234177, AAMDC, TWSG1-DT, MIR302CHG, SERTAD3, LTV1, TRAPPC9, BRI3, ZFP3-DT, NR1H3, HAUS5, SEMA7A, MT-TT, UBE2S, MTARC2, BCL10, LGI4, ZNF184, TRIP11, CHST11, AC068831.6, GLT8D2, AKNA,
MAP4K4, AC018761.2, SIRT6, LINC02118, NYAP1, CHD5, ENSG00000223473, DDX10, ERI3, LRCH3, FKBP14, NUCB1, ENSG00000203321, LINC02205, NRF1, CDC25A, DBNL, LAMTOR2, DENND1A, RARRES2, PIAS1, BUD13, EI24, AL136172.1, HMGCL,
RNU2-17P, FKBP11, ENSG00000265257, RNU6-173P, EWSAT1, C8orf82, USP30, MYL5, KCNK5, RN7SL2, SAXO1, AC002310.2, RNU6-412P, PSMB2, MCUB, ALKBH1, HSPH1, MSANTD4, CRTC3, MYRFL, KIAA0825, USP53, TOR4A, PERM1, CYS1,
AL355596.1, GTF2H2C, TMEM263, LINC02458, GHRLOS, FBXL13, ARHGDIA, PSMD11, MIR210, GLB1L, EIF3F, RN7SL45P, RCC2-AS1, CCDC62, LINC01497, GATD1, ASNSD1, RFC3, HNRNPUL2, HAPLN1, ZNF839, ENSG00000230021, STX8, GOLT1B, CEP41,
CCDC93, RGMB, ENSG00000278986, ENSG00000269755, PRKAG1, AL136985.2, RORA, GCNT2, RBM34, CCDC141, RPL23, WASF2, LOC100420514, ITPRIP, C10orf53, LOC101928924, VAMP2, LOC100131496, ORC4, IL17C, PREX1, DCUN1D2, WDFY3, SBK1, AL390066.1,
MIR512-1, MAP1LC3A, GIT1, ZNF540, POLR1C, THBS2, DYM, PABPC4L, ENSG00000264116, SPIDR, RDH10, MICOS10-DT, FGD4, LOC105371574, RNF144A, ZC3H10, OSER1, SF3B3, ATG16L2, MTIF2, ZNF175, LOC100507250, ENSG00000233643, SNCB, ENSG00000279253,
DAAM1, RNU6-1327P, ST8SIA1, C10orf143, NDRG3, SNX12, FST, NBPF1, UCHL1, AC098828.2, VPS29, ENSG00000283156, TTI2, RAD51C, RPS27, ENSG00000268750, GOLGA1, PCYT1A, ACTN1, SMUG1, FOXP2, PRSS27, UBAP1, GNB1-DT, CRIP3,
SMIM10L1, RRP7A, UBXN2A, RPS17P2, H3C11, LOC646548, CREBBP, A2M-AS1, SEC63, GMCL1, ENSG00000233200, CNTN2, ANKRD45, ENSG00000249141, RNU1-5P, MRPL37, GNRHR2, DEPDC5, SHTN1, ACOT7, EDC4, ENSG00000259943, DAPK2, RND3, C19orf33,
PHLPP1, SETD4, ENSG00000156273, QTRT2, UGDH, CHAC1, NTHL1, PARGP1, LOC124904631, ZNF544, AURKAIP1, KCTD19, POLR2H, AC091493.1, FAN1, CERKL, EMBP1, ZCRB1, KCTD17, HSD17B8, ENSG00000233712, FUBP1, AKTIP, PDHX, MYH2,
SENP8, IDH3B, IMP3, PTPRH, IFI16, NFASC, NPHP3-AS1, TMEM248, LOC101927708, FOXJ3, LINC00937, NME1, HAPLN4, LOC100130268, MUCL1, PSMD9, ENSG00000258777, MBTD1, IL11, ZNF268, ENSG00000252139, RNVU1-22, AC051619.4, GABBR1, KLHL6-AS1,
ACVR2A, BEX3, AC012150.1, PODXL, CAPZA1, ENSG00000236643, DNAJC27-AS1, ENSG00000279956, FLJ46284, ATP9B, ATP5F1E, SFXN4, UPK3A, RPLP1, TAF11, AFMID, NAV3, EDEM2, ENSG00000282996, CTTNBP2NL, ENSG00000259300, MAPT, MSH3, ENSG00000254732, SPNS2,
TAS2R7, ENSG00000280302, ATF7IP, ENSG00000260352, LBX1-AS1, PKD1L2, SLC12A7, ENSG00000271361, ALG1, UTP18, MFAP2, ENSG00000254333, PPP1R12C, ENSG00000236773, VGLL3, ILF3-DT, AP001107.3, RIN1, IFITM2, TWSG1, PPP6R3, PSMC1, RPP38-DT, CMC1, EIF2S3,
MINDY2-DT, MIR3664, ARL15, PIGK, POLR3B, DUSP18, ZNF628, CLSTN2, ENSG00000255146, ACTN4, SCAND1, RPL4, CPNE3, COQ7-DT, ELP6, MORN1, TMEM198B, PSMC2, NUMBL, TMSB10, SEMA4A, MGRN1, PGS1, H3C9P, HAS3,
FUBP3, TIGD7, FN3K, VCL, KDM3A, ATP2A3, AC005592.1, SPON2, SNORA74, HNRNPK, FRA10AC1, AC005618.1, ENSG00000236172, TMBIM4, BBS1, PCBP1-AS1, GLIPR1L2, TP53INP1, AL139807.1, CASC2, TTC23L-AS1, PABPC4, NUAK1, COQ10A, FRG1-DT,
ELOF1, MIR212, RNU4-1, RCOR1, AC233992.1, CCNH, SYBU, ACKR2, TLCD4, AP000944.1, ENSG00000255265, NMRAL1, CTNND2, CCR10, MEST, ALOX12P2, NHS, SLC22A4, EPM2A-DT, ENSG00000234261, YAP1-DT, CHD1L, HUS1, ZNF425, BBC3,
MXD3, ZFP36L1, VPS41, CCDC69, CAT, HYI, UFL1, Z82214.1, ENKUR, ATAD2, AC091179.1, CAV1, ANKRD36, CHAF1A, KCNAB1, IFT52, SEC31B, RSRC1, MINCR, DNAJC19, TPM2, SVIL, PPP1CA, SRRD, ZNF483,
RN7SL863P, LINC00941, ATAD2B, AC009133.4, H3P34, TBC1D30, TSPAN13, ENSG00000249157, FAAP24, UNKL, AP3B2, VAPB, GARRE1, HAS1, NEURL3, ZNF816-ZNF321P, ENSG00000236269, PKNOX2, ERGIC2, SERPINH1, DNPEP, SIN3A, CCDC40, AUTS2, SDHA,
FBXO15, RN7SL600P, ERMARD, AC073263.2, AP000911.1, PTK2, NEGR1-IT1, ING4, THOC7, POP1, GPC5-AS1, AC090138.1, HP1BP3, SLC39A14, RER1, LINC01089, MMP25, ALDOC, STYK1, CEMP1, NOP2, CKS2, ENSG00000259130, PRUNE1, SMAD1,
CEP162, AP003068.1, RNF6, AC006483.2, ACAP3, LIX1, SEC22B, TRAJ43, AP4S1, GNL2, LPAR3, STAP2, ROGDI, BSCL2, MIR5696, SMAD2, AL161937.1, SULF1, CFAP45, CNBD2, ENSG00000282527, RN7SL700P, AKR1A1, AC091820.2, CSKMT,
SLFNL1, IRF6, RN7SL178P, DNAAF11, RRP12, TOX3, NORAD, SKIL, LGI1, RNF144B, DLGAP2, RPL37, ANAPC13, R3HDM4, CFL1, SUB1, SPRY1, STEAP2-AS1, DYNLT2, TMEM54, SATB1, AC064802.1, HOXA5, QRFPR, ENSG00000216378,
ADAM15, IPO5, NUDT1, LINC02289, SECISBP2, DNAI7, ALKBH7, AC007601.2, AC126773.6, MRPL50, DNAH14, PEDS1, SLCO4C1, CNN2, ADAMTSL1, HCCS, TMEFF2, SEMA3B, BCLAF1, ADORA2A, FOXRED1, DEGS1, TUBB2A, SYMPK, ATG2A,
MIR99AHG, ZNF433-AS1, DNAAF3, CLK3, AL158211.4, ENSG00000231466, AGPAT5, PEX11B, TDRD10, SCD, TAFA4, PSMD7-DT, AARD, TIPE2, RBM17, DDIT3, VPS25, SEC31A, PPP1R18, FIP1L1, ACAP1, SHH, TRMT10C, ENSG00000238279, DHX40,
LEPROT, ABHD11, GPRC5B, ENSG00000256966, ENSG00000271727, RPL13P5, ZNF821, CECR3, GMPPB, MOB3B, BMPR1A, TZMP1, CDKN1A, TCF12, KDM2B, RCC1L, AC104389.2, OTUD5, TFIP11-DT, GABARAPL2, PANK4, NAE1, AC104640.1, NFIX, ODAD2,
TEFM, MFSD11, SF3B6, CAND1, MIR4281, AC105137.2, SNAPC2, LOC100420053, MIR4780, HIGD1A, DRD3, AL139035.1, CARM1, CPT2, SUZ12, CYB5R2, ABR, NUP205, GPC6-AS1, LINC01451, SNORD13P3, RBM15-AS1, SSBP2, SLC9D1, FBXO16,
SFTA2, RNA5SP146, RNU6-841P, YY1AP1, ZNF554, TARS1, ULBP2, PRKCH, AP001453.2, GALNT13, HIBCH, ENSG00000226419, TSLIG1, MYLK3, RTBDN, CCR1, ARL4A, ZNF768, ENSG00000257355, CCDC43, TMEM186, CFAP46, FCHO2, FAM86GP, DCAF5,
LINC02569, CALD1, EPHA2, ENSG00000272921, C9orf85, SLC39A10, CNBP, CALHM6, SYNE2, KRT7, FBXO24, ENSG00000258941, MIR100HG, RHOF, CABP1, RAB5A, LNCATV, PRSS55, H2BC8, RN7SL525P, PPRC1, TRIM69, EXD2, C1orf56, NDUFC1,
MAMLD1, MAPK6, LINC02733, AC010487.3, ZNF775, PXDN, GOLIM4, NENF, IFRD2, NIBAN3, TCERG1, H2BC6, AL121917.2, MIR3178, ARRDC2, GPR137, AC051619.6, SDCCAG8, AMN, NR2F1-AS1, TSPAN10, AKAP8, PLAC8, RAD23B, UPP2,
MTHFD1L, CILP, OXTR, RNF170, ENSG00000227014, LTAP1, RNA5SP21, NRG1, DHFR2, ENSG00000277108, RNF19A, THAP7-AS1, NCOA1, DRC12, ENSG00000261007, NANOG, ADAM29, TSPOAP1-AS1, ARHGEF2, KEAP1, RMND5A, AC114956.1, TSHZ1, Telomerase-vert, ZRANB2-DT,
LINC02751, ATP5PO, EID1, ALOXE3, SCAMP5, LCOR, DDX50, ORC3, CACNA1A, SYNJ2BP, SLCO5A1-AS1, ENSG00000282975, AC024575.1, CHROMR, DSC3, RPL39L, RAPGEF1, LAMC1, PIP5K1C, TENT2, SLC35B4, TPM3P9, TMEM101, NCOR1, RAB35,
USE1, AC009163.7, RN7SKP114, AP001432.1, NACA4P, PRANCR, CTSK, ENSG00000251131, IL6-AS1, UBE2L3, ENSG00000279613, ANO1, IKBKG, WWC1, C20orf96, RABGGTB, ATP6V0E2, RPL6, ITPR3, ISL1-DT, PON2, BABAM2, SLC9A3-OT1, MIR7155, GET4,
ACTG1P19, BCOR, RBM28, GRAMD1B, RESF1, PDZD2, ENSG00000280893, ASCC1, SNORA21, ENSG00000277583, ENSG00000279362, TSEN54, MGA, CCNT1, CCNG2, CNTD1, PLD1, ENO1, USP34, SOWAHC, PIDD1, LOC107986453, ENSG00000247199, SPTLC3, AC012081.1,
TLL2, AKAP12, AC023137.1, IPO13, LEMD1-AS1, RPS11, GARNL3, SEC24B-AS1, ENSG00000273432, NME1-NME2, EDIL3-DT, STK16, ATP5MJ, SNUPN, AK5, GPR156, ADGRB3, DGKG, LINC02461, RAB10, RNF145, MEF2D, MLLT1, ENSG00000278404, KLHDC10,
NPHP3-ACAD11, TRIM36, GATC, SLC1A6, MCTP1, ZBTB26, ENSG00000256825, LIN28B-AS1, LOC124904769, RAMAC, WBP2, P2RX1, ENSG00000279114, LTBP3, DYNLRB1, ZER1, SH3BP5, ENSG00000280129, USP2-AS1, ETV3, C3, PARP2, GRHL2, LOC124900246, RPTOR,
HIPK1-AS1, ARHGAP32, DYNLT5, CUTA, ENSG00000232298, HERPUD1, GNAL, ENSG00000140650, ZNF843, ENSG00000279637, FAM169BP, ENSG00000228065, GSR, CNTRL, PLA2G6, COA1, ANKRD6, IGFBP3, ENSG00000253553, SFRP1, NHLRC3, DHX34, OSGEPL1-AS1, ENSG00000243491, WFDC2,
FNDC5, ETNK1, LOC124900372, INTS10, WHR1, DNAJC14, FOXL1, MT-TL2, ZBTB11, AL590714.1, ENSG00000267396, PSMB3, NPC1, EXO5, NICN1, CALHM5, CA14, MED23, AC239868.3, RMND1, SEMA3D, COPB2-DT, BCKDHB, RNF130, LOC122526780,
C1QL4, SNX19, CYP1B1, BTBD3, ABRAXAS1, SRSF7, SHISA5, AKIRIN1, NUDT6, CLUH, ZNF579, GSTO1, LINC01829, AC010319.3, HNRNPH3, NMUR2, CEP120, AC091730.1, CLN8, MIR132, RHBDD2, ENSG00000253535, ENSG00000273129, ACTN1-DT, RAB24,
PUS1, TTLL13, NEDD4L, TCAM1P, BTAF1, INAFM1, SNORA16A, DST, LAS1L, PITX2, RNU6-84P, AL589843.1, NDUFS6, UBLCP1, TBC1D1, PROX1-AS1, TSPAN2, FBXL19, DCUN1D1, FUT8, AL109976.1, UCHL5, ENSG00000181135, H2AC13, ESRRG,
ACTMAP, CLIC4, APIP, UQCRH, ADAMTS8, DNAJC25, ENSG00000261147, RBPMS, LINC02731, MAP3K15, VIL1, FAM86DP, RPL27, KRR1, C8orf88, ENSG00000180385, NODAL, ENSG00000203441, CLPTM1L, ENSG00000274562, WDR59, REC8, EGLN2, LINC01140, KCNAB2,
CLN8-AS1, VEPH1, AC006026.3, LINC01924, SNRPD2, AMH, BBX, C5orf22, POMGNT2, ENSG00000259522, VASH2, ZNF677, FIRRE, DNAJC2, TRAM2-AS1, KMT2B, LOC124909496, ENSG00000231276, SNHG32, DCAF16, NSMCE2, AFG2A, PIGV, LOC401442, COX15,
SEMA6A, LYRM7, SYNRG, ZNF70, MED13L, AC084706.1, NCAPH, ENSG00000145979, HESX1, SEC13, PARP16, MIR6503, GGPS1, NSUN3, PITPNC1, CPNE4, ESF1, PRCP, ZNF607, RPL30P9, C11orf58, MORC3, IMPA1, COL6A5, ENSG00000214369,
KRTAP5-14P, HDAC3, TMOD3, GFPT1, LINC03143, ENSG00000215790, ETV6, ITGB3, NDUFB5, PRDM14, DNAI2, TLL1, FAM47E, SLC25A15, NUP42, LINC01619, LINC01547, FOXK2, LINC00458, ENSG00000237438, TTC27, ENSG00000225487, DZIP1, PRKRIP1, MTX2,
RPL13AP19, NELFB, NFYB, CCT7, LIMA1, SLC31A1, ZNF706, CREB5, LOC101928782, AC092117.1, LHCGR, LUC7L, LYSMD1, CCDC47, USO1, VTRNA1-1, USP34-DT, SLC16A9, PRKAR1A, TDP2, ENSG00000204709, ENSG00000251450, LINC03008, RASIP1, ZGRF1,
MRPL52, CCDC144A, DYDC2, EXOSC8, ENSG00000272259, AP001437.1, TMEM94, ENSG00000281348, TRIM7, WDFY2, LINC02166, LINC01010, ERVK3-1, ZSCAN30, COQ8B, FAM187A, ETNK2, CPT1C, WTAPP1, SLC13A3, SMURF1, ADAMTS3, LRRC37A3, ERBB4, AP001107.5,
ENSG00000226239, ASCC3, SNCA, PPP1R9A, AP000769.2, CELF2, SCAF8, MDH1, MT2A, PSD3, BACH2, FBXL7, ESYT2, ALDH1L2, NKIRAS2, AC008539.1, AC022784.6, CCR5, LINC01630, SPINT2, RPH3A, RNU6-1069P, ENSG00000276784, ZFAND5, ENTPD2,
MAP1B, TACC1, C2CD2L, UNC80, RPL31, TOB1, SNORD101, NUP188, PTPN23-DT, COX5B, MDH1B, AC004830.2, SNORD58B, PNRC1, ZNF559-ZNF177, CYREN, ENSG00000279569, F11R, JMJD1C, FOXP4, MYO19, MIR519D, CCDC92B, MTOR, RSPH9,
RHOC, VWDE, SUFU, PPP6C, MIR210HG, SAP25, CDKN1C, ZNF738, LOC124905092, AC099524.1, NR2E1, LINC02609, FASTKD5, PLEKHG3, LINC-PINT, HEATR5A-DT, ENSG00000245322, TCEA2, GLYCTK, AKAP19, RIBC2, BRD2, IL20, TENM3, LOC124900476,
SLC39A6, WWTR1-AS1, GOLGA2, RO60, PTEN, IRAK1, ENSG00000264488, GRIN2B, CXXC4, AC007656.2, AC084018.2, KLC2, DHODH, FGD3, NOA1, BICDL2, LOC105369306, H1-10, AC011363.1, CRTAM, GLYR1, ZNF780A, NR1I3, ZNF329, ARID4A,
ZNF473, PAM, CCDC167, CROT, KIF9, APRT, UNC13A, IFNGR2, CABLES2, MC5R, AC011815.1, IRS2, PARP3, ZNF93, WSB2, MTMR2, SUPV3L1, PTRH2, ZSCAN32, AL390816.2, LIN28B, TNPO1, ENSG00000269026, IGSF21, TAPBP,
KCNK1, AC001226.1, LOC124907880, ADO, ARMC6, SNORA24, ITGB1, CLDN6, ENSG00000235121, CDC23, POFUT3, SMARCA2, WDR55, ENSG00000256861, FREM3, AHCTF1, CCDC13, WDR70, PEX6, TET2, FAT4, ENSG00000224157, STX18, AL360270.3, SPATS2,
PARP9, STRADA, TNS1, ENSG00000255326, XXYLT1, ZMPSTE24, MARCHF8, ZNF771, FERD3L, SDHC, PTGFRN, CNPY2, KYAT3, XRCC6, AC245052.1, KATNAL2, CALML4, AC022167.1, ABHD12, JTB, ENSG00000249673, ACY1, CLYBL-AS2, ANKRD18B, TMEM128,
ENSG00000260430, DESI2, NACAD, ASXL1, ZYX, KLF13, MIA3, LINC03126, LINC00229, ENSA, CASP3, ENSG00000255439, ZFP64, ZNF622, HOMER3, GREM1, EIF4G2, PRICKLE2, YWHAH, ENSG00000274760, MIR4674, CHCHD1, MAP7D1, DHDDS, PRRG2,
HSPA6, FMNL3, IL1RAP, RNF215, LINC02958, ZNF746, NDUFAF3, CLASP1, ENSG00000258864, PLCG1, ISM2, STON2, LOC730098, DGAT1, PSPH, KANSL1L, BSG, COX19, AC069120.1, PHB1, KLK4, LOC124906195, AC024267.6, ENSG00000227543, CCDC59
